Organism: Mus musculus
Source: CellMarker 2.0
Tissue: Aorta
Condition: normal

Marker genes (2):
- Adipoq (adiponectin, C1Q and collagen domain containing): experiment (PMID 33846639)
- Pparg2: experiment (PMID 33846639)

Cell type: General adipocyte, Aorta
Papers: Defining the lineage of thermogenic perivascular adipose tissue. Nature metabolism 2021 (PMID 33846639)
